Organism: Homo sapiens
Source: miEAA, NPInter mature

microRNAs (6):
hsa-miR-149-3p, hsa-miR-196b-3p, hsa-miR-3064-3p, hsa-miR-485-3p, hsa-miR-6504-3p, hsa-miR-6884-5p

microRNA set: RP11-579D7.2
